Phenotype: Noncompaction cardiomyopathy
Species: Homo sapiens
Database: Human Phenotype Ontology gene annotations
Description: A type of cardiomyopathy characterized anatomically by deep trabeculations in the ventricular wall, which define recesses communicating with the main ventricular chamber.
Identifier: HP:0012817
Synonyms: Noncompaction of the ventricular myocardium; Spongiform cardiomyopathy
Parent terms: is a Cardiomyopathy
Child terms with annotated genes: Left ventricular noncompaction cardiomyopathy (12)

Genes with this phenotype in their diseases (10):
- DHX9 (DExH-box helicase 9): intellectual developmental disorder, autosomal dominant 75 (OMIM:620988, 1/1)
- DNAJC19 (DnaJ heat shock protein family (Hsp40) member C19): 3-methylglutaconic aciduria type 5 (OMIM:610198)
- DST (dystonin): congenital myopathy 29 (OMIM:621510, 1/1)
- DTNA (dystrobrevin alpha): left ventricular noncompaction 1 (OMIM:604169, 1/1)
- MYSM1 (Myb like, SWIRM and MPN domains 1): Congenital progressive bone marrow failure-B-cell immunodeficiency-skeletal dysplasia syndrome (ORPHA:508542, occasional)
- RNU4ATAC (RNA, U4atac small nuclear): Roifman syndrome (ORPHA:353298, very rare); Roifman syndrome (OMIM:616651, 1/6)
- SDHA (succinate dehydrogenase complex flavoprotein subunit A): Isolated succinate-CoQ reductase deficiency (ORPHA:3208, occasional)
- SDHAF1 (succinate dehydrogenase complex assembly factor 1): Isolated succinate-CoQ reductase deficiency (ORPHA:3208, occasional)
- SDHB (succinate dehydrogenase complex iron sulfur subunit B): Isolated succinate-CoQ reductase deficiency (ORPHA:3208, occasional)
- SDHD (succinate dehydrogenase complex subunit D): Isolated succinate-CoQ reductase deficiency (ORPHA:3208, occasional)

Further genes annotated to more specific terms (11):
NONO, MYL2, C10orf71, MLYCD, MYOCD, RYR2, CRLS1, TPM1, MIB1, EMD, TBX5
